Organism: Xenopus tropicalis
Source: Alliance of Genome Resources disease annotations
Evidence codes: IEA electronic annotation

Associated genes (4):
- LOC100497496 (coagulation factor XIII B chain): implicated via orthology, IEA based on CFH (Hsa)
- cfh (complement factor H): implicated via orthology, IEA based on CFH (Hsa); IEA based on Cfh (Mmu)
- cfhr5 (complement factor H related 5): implicated via orthology, IEA based on Cfh (Mmu)
- svep1l (sushi, von Willebrand factor type A, EGF and pentraxin domain containing 1 like): implicated via orthology, IEA based on CFH (Hsa)

Disease: age related macular degeneration 4
An age related macular degeneration conferred by variation in the CFH gene on chromosome 1q31.
Identifier: DOID:0110017
Synonyms: ARMD4
Parent terms: is a age related macular degeneration
